Organism: Homo sapiens
Source: Gene Ontology annotations
Aspect: biological process
Evidence codes: IBA biological aspect of ancestor; IDA direct assay; IEA electronic annotation; IMP mutant phenotype; ISS sequence or structural similarity

Genes annotated directly (8):
- PARN (poly(A)-specific ribonuclease): involved in, IDA PMID:25049417
- TUT4 (terminal uridylyl transferase 4): involved in, IMP PMID:19703396
- ZC3H12A (zinc finger CCCH-type containing 12A): involved in, IDA PMID:22055188
- DIS3L2 (DIS3 like 3'-5' exoribonuclease 2): involved in, IDA PMID:24141620; ISS; IBA; IEA
- LIN28B (lin-28 RNA binding posttranscriptional regulator B): involved in, IMP PMID:19703396; IEA
- SND1 (staphylococcal nuclease and tudor domain containing 1): involved in, IDA PMID:28546213
- TENT4B (terminal nucleotidyltransferase 4B): involved in, IDA PMID:25049417
- LIN28A (lin-28 RNA binding posttranscriptional regulator A): involved in, IMP PMID:19703396; ISS; IEA

Further genes annotated to more specific terms (5):
ELOB, ELOC, OIP5-AS1, TENT2, ZSWIM8

GO term: miRNA catabolic process
The chemical reactions and pathways resulting in the breakdown of miRNA, microRNA, a class of single-stranded RNA molecules of about 21-23 nucleotides in length, which regulates gene expression.
Identifier: GO:0010587
Synonyms: microRNA catabolic process
Parent terms: is a RNA catabolic process; is a miRNA metabolic process
Child terms with annotated genes: target-directed miRNA degradation (5)
